Lolium perenne: curated Gene Ontology annotations
Source: UniProt-GOA
Evidence codes: ISS sequence or structural similarity

cinnamyl-alcohol dehydrogenase activity (molecular function, GO:0045551)
- O22380 (Probable cinnamyl alcohol dehydrogenase): enables, ISS

coniferyl-alcohol dehydrogenase activity (molecular function, GO:0050268)
- O22380: enables, ISS

plant-type cell wall loosening (biological process, GO:0009828)
- P14948 (Pollen allergen Lol p 3): involved in, ISS
- P14946 (Pollen allergen Lol p 1): involved in, ISS
- P14947 (Pollen allergen Lol p 2-A): involved in, ISS
